adult central brain
Drosophila melanogaster, FlyBase phenotype annotations (phenotypic class, or the anatomical structure affected)

Adult brain excluding the optic lobes. This consists of the cerebrum and the gnathal ganglion.

Identifier: FBbt:00047887
Synonyms: midbrain
Parent terms: is a central brain; part of adult brain
Child terms with annotated genes: adult cerebrum (181); adult gnathal ganglion (1); adult central brain astrocyte-like glial cell (1); adult subesophageal zone (2)

Genes whose perturbation gives this phenotype (1):
- wfs1 (wolfram syndrome 1): wfs1<MI14041> (progressive) PMID:29357349

Further genes annotated to more specific terms (183):
drl, Remo, Src64B, amn, dac, vap, Graf, Uba1, Ten-a, Hrb27C, Ir64a, kug, ebo, lola, futsch, PlexB, sli, chic, SMC1, mud, tsr, CG3638, mbr, acj6, Rpn6,
Cdc42, Rho1, Pen, mbmC, babo, tup, mbd, ap, Atg1, fuss, Pink1, Act5C, sle, CG8004, Eip75B, PsGEF, ena, lab, TfAP-2, Hr51, mys, Lar, fmb, fru, Chi,
ct, Rpn8, Top2, Ube3a, velo, sni, ssh, kis, Cdk5alpha, tum, Drl-2, enok, tay, CG13377, Bacc, pdm3, FoxP, sgl, drosha, Mgat1, nub, rut, GluClalpha, Vav, dsh,
N, dock, neur, CkIIbeta, Dhc64C, sqh, Mrtf, Gba1b, Cpes, Pgam5, eas, Tao, Fmr1, bwa, drpr, PRL-1, ccd, mbm, lwr, comm, rg, Vps13, vvl, aux, bun,
shot, Rac1, Nab2, Lis-1, nob, oc, robo2, Mcm3, Ephrin, TkR99D, plum, ab, cex, fdl, ph-p, CG32572, ccb, Sumo, gig, fne, SNF4Agamma, Pka-C3, Nrg, Eph, sws,
sick, Mtl, ey, Cyfip, usp, Synj, twf, ecd, Git, 14-3-3zeta, Ptpmeg, Tre1, SmB, exd, dare, RhoGAP71E, stan, brp, robl, toy, MCPH1, milt, Orc3, mam, Spt5,
per, mbt, DAAM, Fas2, cxb, tap, mats, Vap33, spt4, Sema5c, robo3, qvr, trio, bst, cas, Nedd8, dati, inc, cib, retn, msi, hrn, Nipped-B, Dscam1, LIMK1,
Ir76b, chico, lz, Nos, Prosap, EcR, Wnt5, CadN
